Organism: Pseudomonas aeruginosa PAO1
Source: Gene Ontology annotations
Aspect: molecular function
Evidence codes: IBA biological aspect of ancestor; IEA electronic annotation

Genes annotated directly (2):
- aroQ1: enables, IEA; IBA
- aroQ2: enables, IEA; IBA

GO term: 3-dehydroquinate dehydratase activity
Catalysis of the reaction: 3-dehydroquinate = 3-dehydroshikimate + H2O.
Identifier: GO:0003855
Parent terms: is a hydro-lyase activity
